Set: Hypomelanotic disorder
Species: Homo sapiens
Database: Enrichr library Rare Diseases AutoRIF Gene Lists
Set type: genes associated with a disease
Resource: https://amp.pharm.mssm.edu/geneshot/

Genes (28):
ACE, ADSL, BCR, BRAF, C3, CASP3, COMT, FGFR3, KIT, MAL, MAP3K5, MCHR1, MTOR, NF1, PALM, PKD1, PKD2, POLE, PTEN, PTPN22, RAB38, RAP1GAP, RPE, SCD, SIRT1,
TSC1, TSC2, TYR
